# regulation of exit from mitosis

Organism: Schizosaccharomyces pombe
Source: Gene Ontology annotations
Aspect: biological process
Evidence codes: IBA biological aspect of ancestor; IEA electronic annotation; IMP mutant phenotype

Any process involved in the progression from anaphase/telophase to G1 that is associated with a conversion from high to low mitotic CDK activity.

Genes annotated directly (4):
- clp1 (Cdc14 family protein phosphatase Clp1): involved in, IBA; IEA
- nur1 (protein nur1): involved in, IBA
- pim1 (RCC1 family Ran GEF): involved in, IMP PMID:7877997
- sid2 (serine/threonine protein kinase (NDR family) Sid2): involved in, IBA

Further genes annotated to more specific terms (4):
cdc2 hcn1 dis2 byr4

Identifier: GO:0007096
Parent terms: is a regulation of mitotic cell cycle phase transition
Regulates: regulates exit from mitosis
Child terms with annotated genes: negative regulation of exit from mitosis (2); positive regulation of exit from mitosis (4)
